microRNA: gga-miR-3530-3p
Species: Gallus gallus
Database: miRDB v6.0
Method: targets predicted by MirTarget, scored from 50 to 100; a score above 80 is most likely real

Predicted targets, score 80 to 90 (24):
HMX1, FBXL17, GOLM1, LOC429785, PM20D1, DNAJC25, ASIC2, EXOC4, FBXO11, TMEM11, TMEM47, NCAM2, VSTM2A, EIF2S3, DBX2, UBFD1, LOC420808, CAPN3, FSD2, TUBB4B, SMYD3, RUFY3, EHMT1, TSPO2

Predicted targets, score 90 to 100 (4):
- CDCA2 (cell division cycle associated 2)
- CDK19 (cyclin dependent kinase 19)
- RALBP1 (ralA binding protein 1)
- YTHDF2 (YTH domain family, member 2)

Transcript models since retired from RefSeq, score 80 or more (8):
- XM_004943818
- XM_004949222
- XM_015275749
- XM_015282493
- XM_015287075
- XM_015287076
- XM_015294779
- XM_422773
